# ankylosing spondylitis

Organism: Homo sapiens
Source: Harmonizome dataset DISEASES Experimental Gene-Disease Association Evidence Scores
Set type: disease
Association: gene-disease associations by integrating evidence from experimental studies
Measurement: genetic association by data aggregation from genome-wide association and other genetic association studies

A bone inflammation disease that results_in inflammation in the joints of the spine and pelvis. The disease has_symptom pain, has_symptom stiffness in the spine, has_symptom stiffness in the neck, has_symptom stiffness in the hips, has_symptom stiffness in the jaw and has_symptom stiffness in the rib cage. (Human Disease Ontology, DOID_7147)

Genes (27):
HLA-B, MICA, ERAP1, IL23R, LTBR, KIF21B, RUNX3, EDIL3, ANO6, IL12B, H2BC5, ABT1, TREML4, TBKBP1, ANTXR2, MALRD1, PTGER4, IL1R1, H1-3, CCDC162P, SNAPC4, BTN2A1, UBE2E3, CAST, SLC17A2,
BTN1A1, CSF2RB
